Organism: Homo sapiens
Source: Enrichr library ARCHS4 TFs Coexp
Set type: genes whose expression correlates most with the named gene across public RNA-seq samples
Resource: http://amp.pharm.mssm.edu/archs4

Genes (299):
ABCE1, ABCF2, ACTL6A, AHCTF1, AL022067.1, ALG1L15P, AMD1, ANKRD18EP, ANKRD46, API5, ARGFX, ARHGAP29, ARL4D, ATAD1, ATG5, ATMIN, ATP1B3P1, ATP5F1B, AZIN1, BAG4, BAG5, BCAT1, BECN2, BRDT, BRIX1,
BTBD10, BTF3L4, BTN1A1, BZW1, BZW1P2, C1DP2, C2orf69, CALU, CAND1, CCNB1, CCNE1, CCT2, CCT4, CCT5, CCT6A, CCT8, CDC73, CDR2, CEBPZ, CFAP97, CLTC, CNBP, COPB1, COPB2, COPS2,
COPS3, CPNE3, CSE1L, CSNK2A1, CTB-25J19.1, CXADR, CYCS, DCAF13, DCAF4L1, DCAF4L2, DCUN1D5, DDX21, DDX43, DKK1, DLAT, DLD, DNAJA1, DNAJA2, DNTTIP2, DPH7, DPM1, DPPA2, DPPA3, DPPA3P2, DPRX,
DRG1, DUSP3, DUXA, DUXB, EIF2S1, EIF3J, EIF4A3, EIF4E, EIF4G2, EPRS1, ETF1, EXOSC3, FAM162B, FARSB, FBXO28, FNBP1L, FOXR1, FYTTD1, G3BP1, G3BP2, GDI2, GIP, GPATCH3, GRPEL1, GTF2B,
GTPBP4, HACD3, HAT1, HDAC2, HDGFL1, HEATR1, HIBADH, HNRNPC, HNRNPCL1, HNRNPCL2, HNRNPCL3, HNRNPCL4, HNRNPF, HPRT1, HSP90AB1, HSPA13, HSPA8, HSPA9, HSPD1, HSPE1-MOB4, IARS1, IARS2, ILF2, INTS7, ITGB1,
IWS1, KCTD21, KHDC1P1, KHDC3L, KLF17, KLHL11, KLHL5, KPNA1, KTN1, LARP4, LEUTX, LTV1, MAGEA2, MAJIN, MAPRE1, MBD3L2, MBD3L3, MED21, MFAP1, MFSD2A, MMADHC, MNAT1, MORF4L1, MORF4L2, MRPS35,
MSH2, MTFR1, MTHFD2, MYNN, NAA11, NAA50, NARS1, NDUFA5, NDUFS2, NIPA2, NOC2LP2, NOL10, NOLC1, NRAS, NRDC, NUDCD1, NUDT21, NUFIP1, NUP133, NUP160, PAK1IP1, PAPOLA, PDCL3, PDHX, PDSS1,
PGAM1, POLR2B, PPA2, PPAT, PPIL1, PRAMEF11, PRAMEF12, PRAMEF14, PRAMEF15, PRAMEF17, PRAMEF18, PRAMEF19, PRAMEF20, PRAMEF22, PRAMEF25, PRAMEF26, PRAMEF27, PRAMEF4, PRAMEF5, PRAMEF6, PRAMEF8, PRAMEF9, PRPF40A, PRSS58, PSMA1,
PSMA3, PSMC1P1, PSMD12, PSMD2, PTGES3, PUM3, RAB18, RAB1A, RAB22A, RAB3GAP1, RAN, RAPH1, RARS1, RFK, RFPL4A, RFPL4B, RNF14, RNF2, RP11-111K18.1, RP11-1137G4.4, RP11-1217F2.22, RP11-257K9.8, RP11-402P6.15, RP11-432M8.17, RP11-554D14.4,
RP11-561N12.2, RP11-73M18.2, RP11-88I21.1, RRM2, SDAD1, SERTAD3, SETP11, SLC25A31, SLC35F2, SLC38A2, SLC6A5, SMARCA5, SNAI1P1, SOX15, SPMIP9, SSX4, SSX4B, SUCLA2, SUPV3L1, SYDE2, TAF4B, TAF9, TAS1R1, TBPL1, TCP1,
TIPRL, TMED2, TPRX1, TRAPPC6B, TRIM53AP, TRIM60, TRIM75, TRMT44, TRMT5, TSLIG3A, TSPYL6, TSR1, TVP23B, TWF1, UAP1, UBE2G1, UBE2N, UBE2V2, USP31, VAPA, VBP1, VDAC1, VDAC2, VN1R84P, VN2R19P,
VTA1, WDR43, WDR47, WDR75, XPR1, XRCC5, YRDC, YWHAQ, YWHAZ, ZC3H15, ZIM3, ZMPSTE24, ZNF143, ZNF280A, ZNF473, ZNF566, ZNF597, ZNF679, ZNF723, ZNF728, ZNF735, ZNHIT6, ZSCAN4, ZSCAN5B

Gene list: CUL2 human tf ARCHS4 coexpression
